Relations of Homo sapiens MOCS3 in MSigDB transcription factor motif sets, through Pathway Commons

MOCS3 has its expression controlled by ELK1; FOXO4; GABPA; GABPB2; NFIL3; SREBF1.